GO term: sterol biosynthetic process
Species: Mus musculus
Database: Gene Ontology annotations
Description: The chemical reactions and pathways resulting in the formation of sterols, steroids with one or more hydroxyl groups and a hydrocarbon side-chain in the molecule.
Identifier: GO:0016126
Synonyms: sterol anabolism; sterol biosynthesis; sterol formation; sterol synthesis
Parent terms: is a steroid biosynthetic process; is a sterol metabolic process
Child terms with annotated genes: cholesterol biosynthetic process (34); zymosterol biosynthetic process (17)
Aspect: biological process
Evidence codes: IBA biological aspect of ancestor; IC inferred by curator; IEA electronic annotation; IGI genetic interaction; IMP mutant phenotype; ISO sequence orthology; ISS sequence or structural similarity

Genes annotated directly (8):
- Dhcr7 (7-dehydrocholesterol reductase): acts upstream of or within, IMP (occurs in lung) PMID:15005800 | involved in, IEA
- Ebp (EBP cholestenol delta-isomerase): acts upstream of or within, IMP PMID:10391218; IC PMID:8798407
- Faxdc2 (fatty acid hydroxylase domain containing 2): involved in, IBA
- Hmgcr (3-hydroxy-3-methylglutaryl-Coenzyme A reductase): involved in, IBA
- Insig1 (insulin induced gene 1): acts upstream of or within, IGI with Insig2 PMID:16955138
- Insig2 (insulin induced gene 2): acts upstream of or within, IGI with Insig1 PMID:16955138
- Pmvk (phosphomevalonate kinase): involved in, IEA; ISO
- Sqle (squalene epoxidase): involved in, IEA; ISS; IBA; ISO

Genes annotated directly: involved in, IEA (6):
Lbr Fdps Fdft1 Nsdhl Lss Tm7sf2

Further genes annotated to more specific terms (21):
Acat2, Apoa1, Arv1, Ces1a, Ces1e, Ces1f, Cftr, Ch25h, Cyp51, Dhcr24, G6pd2, G6pdx, Hmgcs1, Hsd17b7, Idi1, Lipa, Msmo1, Mvd, Mvk, Npc1l1, Sc5d
